Organism: Saccharomyces cerevisiae
Source: YeastEnrichr library GO Biological Process 2018
Set type: genes annotated to a Gene Ontology biological process

Genes (24):
CAK1 CDC34 CDC4 CDC53 CLB1 CLB2 CLB3 CLB4 CLB5 CLB6 CLN1 CLN2 CLN3 HSL1 HSL7 MIH1 PIN4 SCM3 SFI1 SKP1 STH1 SWE1 ULP1 ZPR1

Gene list: cell cycle G2/M phase transition (GO:0044839)
